# BUPROPION

Organism: Homo sapiens
Source: Enrichr library DGIdb Drug Targets 2024
Set type: protein targets of a drug or compound
Resource: https://dgidb.org/

Genes (12):
- EPB41 (erythrocyte membrane protein band 4.1)
- SLC6A3 (solute carrier family 6 member 3)
- COMT (catechol-O-methyltransferase)
- APOE (apolipoprotein E)
- SACM1L (SAC1 like phosphatidylinositide phosphatase)
- ACE (angiotensin I converting enzyme)
- GALR1 (galanin receptor 1)
- SLC18A2 (solute carrier family 18 member A2)
- FKBP5 (FKBP prolyl isomerase 5)
- DRD1 (dopamine receptor D1)
- PRL (prolactin)
- SLC6A2 (solute carrier family 6 member 2)
